Organism: Rattus norvegicus
Source: Gene Ontology annotations
Aspect: molecular function
Evidence codes: IBA biological aspect of ancestor; IDA direct assay; IEA electronic annotation; ISO sequence orthology

Genes annotated directly (1):
- Abcb11 (ATP binding cassette subfamily B member 11): enables, IDA PMID:9545351; IBA; IEA; ISO

GO term: canalicular bile acid transmembrane transporter activity
The directed movement of bile acid and bile salts out of a hepatocyte and into the bile canaliculus by means of an agent such as a transporter or pore. Bile canaliculi are the thin tubes formed by hepatocyte membranes. Bile acids are any of a group of steroid carboxylic acids occurring in bile, where they are present as the sodium salts of their amides with glycine or taurine.
Identifier: GO:0015126
Parent terms: is a bile acid transmembrane transporter activity
